# RZZ complex

Organism: Danio rerio
Source: Gene Ontology annotations
Aspect: cellular component
Evidence codes: IBA biological aspect of ancestor; IEA electronic annotation

A kinetochore component required for both meiotic and mitotic spindle assembly checkpoints.

Genes annotated directly (2):
- kntc1 (kinetochore associated 1): part of, IBA
- zwilch (zwilch kinetochore protein): part of, IEA; IBA

Identifier: GO:1990423
Synonyms: Rod-Zwilch-Zw10 complex
Parent terms: is a protein-containing complex; part of kinetochore
